Organism: Mus musculus
Source: Alliance of Genome Resources curated wild-type expression
Aspect: anatomical structure

Genes expressed here (5):
- Adm (adrenomedullin): (TS11, immunohistochemistry) PMID:9808778
- Epor (erythropoietin receptor): (TS10, immunohistochemistry)
- Pdgfa (platelet derived growth factor, alpha): (TS11, RNA in situ) PMID:1451656
- Taf4b (TATA-box binding protein associated factor 4b): (TS10, RNA in situ) PMID:27026076
- Tfap2c (transcription factor AP-2, gamma): (TS10, RNA in situ) PMID:8808408

Structure: ectoplacental cavity
Identifier: EMAPA:16080
Parent terms: is a extraembryonic component cavity
